GO term: glucose-6-phosphate 1-epimerase activity
Species: Aspergillus nidulans FGSC A4
Database: Gene Ontology annotations
Description: Catalysis of the reaction: alpha-D-glucose 6-phosphate = beta-D-glucose 6-phosphate.
Identifier: GO:0047938
Synonyms: glucose-6 phosphate 1-epimerase activity
Parent terms: is a racemase and epimerase activity, acting on carbohydrates and derivatives
Aspect: molecular function
Evidence codes: IBA biological aspect of ancestor; IEA electronic annotation

Genes annotated directly (2):
- ANIA_06037 (glucose-6-phosphate isomerase): enables, IEA
- ANIA_10222 (glucose-6-phosphate 1-epimerase): enables, IBA; IEA
